Candesartan cilexetil CTD 00002890
Homo sapiens, Enrichr library DSigDB

Set type: genes related to a drug: targets, kinase assay hits, perturbation signatures and literature links
Resource: http://tanlab.ucdenver.edu/DSigDB/DSigDBv1.0/

Genes (12):
AGT, AR, CYP19A1, CYP2C8, CYP3A4, ICAM1, KAT2A, PPARG, SLC22A9, TDP1, USP1, VDR
